12225663
Arabidopsis thaliana, miEAA, miRBase Pubmed precursor

microRNAs (4):
- ath-MIR159b
- ath-MIR172a
- ath-MIR172b
- ath-MIR173
